CD33+_Myeloid (part 2 of 2)
Homo sapiens, Harmonizome dataset BioGPS Human Cell Type and Tissue Gene Expression Profiles

Set type: cell type or tissue
Association: gene-cell type or tissue associations by differential expression of gene across cell types and tissues
Measurement: gene expression by microarray

Low expression, continued:
ANKRD30B, INSM2, SNRPN, ATP13A4, CCDC33, WDR17, FSD2, BBS1, ELOF1, CSMD2, STAB2, PPIL1, ANKRD52, KAT14, OR2AT4, CEP250, COX6A2, GPR62, DQX1, LZTS2, SRFBP1, HSD3B7, MCTP2, TRAPPC1, RTTN,
ABHD16B, ZNF385B, PFAS, MSRB3, RELN, MTURN, CABLES1, ZNF512, KCNH5, POLR3A, FADS3, TBC1D32, METTL16, KNDC1, OR10G4, ZNF526, AKT1S1, FANCD2, KLF14, TFAP4, LINC02210, MEGF11, ARHGAP21, ZNF615, MTARC2,
HOXB3, PLPPR4, SYNE1, TMEM130, ZNF540, CD163L1, CHRDL2, CXXC5, PDPR, IGLJ3, WDR35, EFEMP2, DPP9, TMEM120A, NBEA, GH2, S100A13, GALP, ZNRF3, GSTO2, RNF213, NCKAP1, SDSL, OR10G7, CCDC183,
RCBTB1, TDRD12, ZNF554, ITGA9, PACSIN1, ZBTB4, LRFN5, CTTN, GAS2, CHD7, ZDHHC21, AK5, FBXO44, MIMS1, TIGD7, RAB11FIP5, LRRN2, KDM5C, UHMK1, SAMD13, SOCS4, PPP1R3B, ZNF607, FAT1, MOV10,
ARID1B, ENOSF1, REEP6, CEMIP, KCNJ6, ALS2, ZCCHC3, ZNF546, PAFAH1B2, CHMP4C, GUCY1A1, ADAT2, OR2AG1, PGLYRP2, FAM120C, COL20A1, KCNK17, UBE2V2, SEZ6, RGL3, USP45, HOXA13, DNAH17, DNER, COL6A2,
FAXC, CUX2, FUNDC1, ITGA6, TIFA, CACNA1B, KCNH8, ADCK1, LAYN, HOMER1, LIMA1, UNC5CL, RHOV, SLC16A12, SRRM4, RDH5, MARCHF9, OXER1, ARPP21, SYCN, ZNF559, ADAMTS18, LEO1, GAREM2, ZNF624,
FOXC1, NTN4, CLIC6, FBXL20, DISP2, MYL5, KIF16B, FBXL12, PIF1, SLC5A11, TSLIG3C, CHCT1, PTN, SLC25A25, AGR3, TMEFF2, SGPP2, LDHD, ESAM, SLC45A4, CDIN1, DCHS2, NEDD4, NAV2, DNMBP,
RPS6KL1, UCMA, FUOM, OR5L2, BKGD, DGKK, PHLDA1, PGBD2, CIART, POLR1HASP, SGIP1, LURAP1L, TRMT10A, RNF112, MYO19, TMEM52, CRTC1, BEX5, CAPS, TTN, TRAM1L1, BAD, TANC2, ZDHHC12, CCDC106,
MYRIP, TCTN3, SLITRK2, RLN2, PIP, BAIAP2L1, KLC4, SKA1, VCF2, ZDHHC1, LRP1B, PNMA6A, ZNF460, GLO1, SNED1, ZNF429, MRPL52, OPTC, OLFM3, EXOC3L2, HID1, GPRC6A, TRIM47, MON1A, MED7,
DUSP18, RFT1, KCNJ8, ZNF574, ZNF83, OR9I1, XRCC3, HCFC1R1, TMPRSS13, PLPP4, COL24A1, PNPO, GSDMC, RBM12B, OR4C13, SUFU, NMRK1, STK32B, CAMK2N2, KIR2DL1, WASF3, SLC5A12, CFL2, IBA57, SAPCD2,
ZNF48, OR10J3, ETV3, OR6T1, BEND3, LRRC18, FASN, PDP2, ZNF35, ZNF519, ITGA3, ANKRD35, EFR3B, ADAMTSL4, ZNF567, MYH7B, ANKRD42, ERCC6L2, SERPINI1, FAM161B, FLT1, IPO13, ANLN, SMOC2, ZNF85,
RNF123, KRTAP9-4, PIGM, PRADC1, CPT1C, ANKS3, LETM2, THSD1P1, HS3ST6, SLC25A2, CHRM5, GGN, TRIM60, TMEM125, CAPS2, TMEM108, PDE1C, HJV, CCNB3, ADGB, ZFYVE19, COL9A3, LMCD1, TERT, OR4A5,
LIX1, ATCAY, MRPL12, ZNF181, SACK1C, LSM11, SLC25A34, C14orf132, SEPTIN1, SLC35G1, MAMDC4, PEX11G, ENHO, ZNF384, ZNF414, MAP3K21, SCAI, PLPP1, USP5, ABCA12, OR51I1, TNIK, OR5C1, CORO6, COL4A2,
APOO, SHANK3, PLA2G12B, GAS2L2, LOC146795, S100A16, FBXO15, CIB3, SLC13A5, HHIP, ZNF653, RRM2B, GGT6, ALG14, OR52B4, TAS2R45, C1orf53, DKFZP547J222, SLC16A14, C15orf40, NLRP11, KIAA1958, ASAP2, ST8SIA6, PYROXD2,
ZMYND12, SLA2, YES1, ZNF226, COL12A1, CNGA4, SFXN2, MBD6, DLX1, ALS2CL, ZNF169, ACTL10, TMX3, C11ORF48, SDHAF4, CNIH2, OR5AS1, NCOA5, IGDCC4, ILDR1, SCFD2, PDGFD, ITIH6, OR2AE1, CEP44,
MAP10, MT2A, VASN, TXN2, ZNF585A, GALM, ZNF347, ZSCAN29, NLRP5, MMAB, KCTD10, UROC1, LAPTM4B, SPTBN1, RING1, TLR10, TMTC4, GNRHR2, ASB14, RIBC1, NANP, REM1, ZNF154, ZNF251, FRAS1,
OR9G4, DPY19L3, FMN1, MYH14, BORCS5, OR51D1, OR13J1, DTX1, OLFM2, C8orf34, PGBD1, OSBPL6, BDP1, NALCN, FAM153A, DYNC2I2, C1orf94, CREB3, OR13C3, NAV3, TAFA3, FOXA3, ZNF575, SLC39A10, ZNF425,
MTHFR, MRTFB, MAGEB6, KIF27, RFX7, FMN2, USP35, MDGA2, NIPAL4, LRRCC1, FGFBP3, FIGNL1, TDRD10, CDH23, MGC15705, SLC28A1, TEAD2, C6orf58, HPDL, RBMXL3, UCN3, EBF3, PGM2L1, BTBD9, GAB4,
RBPMS2, ZFPL1, ABCA13, KIR2DL5A, PDZD2, SEC22C, MMP2, DKFZP586B0319, PRR12, GSTM3, C8orf76, IRF2BP1, EXOC3L4, KRT3, KIF12, GALNTL6, DNAJC18, PAN3, KRTAP4-2, AXIN2, GATC, ZNF213, SLITRK6, KIF26A, AGPAT1,
CNKSR1, SYNGAP1, MTFMT, HSD17B13, CARHSP1, ABCA5, FAM174A, KNL1, OR8U3, DSCR8, OR4X1, INTU, FCRL1, ITGA11, RBM33, UNC79, ZSCAN21, LRIG3, FKBP8, ZNF502, GPR156, OR5E1P, WDR24, WDR89, ZNF679,
OR1B1, FIGN, GTSF1, DMKN, TRPV3, TMEM234, ERI1, PPP3CC, CD109, SLC45A1, DNAAF6, TMPRSS7, DNAH8, IFNLR1, ZYG11B, MRC2, SUSD3, ATG4C, SHE, KLK9, OR4S1, ZNF649, SLC35F3, TMEM25, KIF19,
LOC374443, ADAMTSL3, ZNF514, ST3GAL4, EAF1, OVCH1, MS4A8, FOXR1, SLC4A1AP, MRPL27, SDE2, LARP1B, NEGR1, EME1, PLPP6, H2AC1, UGT3A1, CHDH, CNFN, MYRF-AS1, TIPE1, PIWIL2, OR10Z1, ZNF2, SLC2A13,
CCDC77, PRSS54, PCDH9, OR6V1, FHAD1, MRO, ACER1, CNDP1, GPR26, TNFRSF19, CYB5A, AQP11, SLC45A3, CLRN1, GON7, PCYT2, TRIM11, PHLDB3, RDH10, MT1H, PDGFB, LRTM2, KRT72, OR1I1, SPATA33,
SOWAHA, CPLX4, TMEM26, NMNAT3, LINGO4, NUB1, KCP, CLDN19, PTGFRN, LRRC28, PNMT, PRKAG3, ZC3H14, OR11H6, DCDC2, RABL3, PLET1, IL17D, FBXL17, OR4K17, BARHL1, OR2W3, LYSMD3, JADE1, RNF133,
ZSCAN25, PERM1, KEAP1, ZNF404, FBF1, STK32A, HSF2, RD3, SYN2, MORN4, ZNF831, CAMSAP3, PPP1R12C, ZAN, SCUBE3, LNX1, SACK1D, SATL1, HSPBP1, POLR1A, OR5F1, DCD, GALNT18, C6orf89, ZNF229,
NTAQ1, LRRC7, C12orf60, NME9, ASIC4, PPM1L, SGCE, CABLES2, ZC3H8, ZFP28, OR52M1, FLJ21369, ZNF621, RHEBL1, ADGRF2P, OR52H1, DYNC2H1, STK35, OR4C11, PCDHAC1, CST11, KLB, RAB12, FAM171B, CNTNAP4,
AOC3, KCNH7, ACSS2, EPHB4, SFMBT2, CLMP, SLC5A8, H2AC21, NOS1AP, CMYA5, ZFP57, NTF4, PPP1R1C, KCTD4, METTL25, BLOC1S3, DNAJC27, FCHSD1, L3HYPDH, OPN5, ATL2, RAB26, FSCB, MYO1B, OR10AD1,
CTRB2, SSH2, ONECUT2, HMCN1, RINT1, ECRG4, KAAG1, PLS1, BNC2, NAV1, CDH24, ACTR6, FAIM, PCDH12, GARIN6, TRIM50, FAM20C, EQTN, KLHDC2, TRPM5, CEND1, TBX15, OR4Q3, OR13A1, OR14K1,
LINGO1, HIBCH, TMEM79, NPRL3, GORAB, ZSCAN18, BRPF3, CYYR1, ZNF337, IL17RD, ZNF709, DPPA5, ZNF222, AEBP1, MAB21L3, SLC6A19, PTPDC1, TSGA10IP, TCF19, PBX4, KLHL42, MESP1, PAQR7, WDR31, C3orf38,
LINC01465, NLRP4, MCF2L2, RASSF3, DEFB103A, MRPL2, OR2G2, ACTRT1, FSCN1, PLEKHG1, WNT9B, SLC25A21, OLIG3, B4GALNT3, TLCD3B, POPDC1, NDUFB10, ARGFX, GRK7, PLXNA2, ZFP1, RTKN2, RBM11, WDR81, MOGAT1,
SLC32A1, THEMIS, HEPHL1, SPON2, SIGLEC11, LMBR1, DNAJC19, DGKE, DDIT4L, DBX1, TIAM2, LYZL4, OR1N2, LAMB4, ANKLE1, TMED6, TMPRSS6, SDK1, KLHL31, TJP1, ARHGEF10, TOP1MT, SV2C, MB21D2, SORCS1,
RAB41, DCUN1D3, KIF2B, ZNF296, KRTAP4-1, B3GALT6, RNASE1, ZSCAN4, AS3MT, URB1-DT, H1-9P, PTCHD1, UBALD1, CCM2L, CDCP2, ARRDC3, LHX4, GNA12, SFR1, HSF4, EEF2K, OR4X2, ACVR1C, PHF21B, MYH10,
SLC41A2, DSN1, RASGRF2, CCDC78, OR10K2, FGF19, PPP4R1L, AMDHD1, PLD5, MARCHF4, NTNG2, DMAC1, KCTD18, LYNX1, UNC45A, BLOC1S4, MBNL2, OR5W2, H2BW2, PPP3R2, OR1S1, CHCHD5, OR4D9, FOXS1, MAGEE2,
TMEM17, NAPEPLD, MMAA, LOXL4, FAM131C, TM4SF18, ANKRD50, OR8B2, ARHGAP20, RBM24, ELMOD1, ABCB5, CNTNAP3, OR52A5, OR7G2, C1QL4, ABLIM2, OPN4, ZNF256, XAGE5, SPATC1, KRTAP13-2, RIMKLA, LOC257152, XDH,
ADGRF4, CNOT12, SEL1L2, KLK4, TMEM240, DMRTB1, STKLD1, TENT5D, VN1R1, PRDM8, OR4S2, TOM1L2, ELOVL3, DMRTA1, C1QTNF2, CECR2, MTG2, FAM163A, ZNF71, SLC30A7, CCDC18, PDZD4, THUMPD3, SOX15, ZBTB47,
TSTD2, MFGE8, BTBD8, TMEM63B, CLDN20, TCAIM, PGAP4, TMEM119, MYO5B, KIFC2, USP31, HGH1, LMLN, SULT1C3, NACA4P, ANAPC10, IL36RN, PELI3, OR10A3, ACOT6, FYB2, KCNS1, TMED8, RBM27, KIAA1586,
DCAF4L2, DHX37, TAFA2, NAA30, OR5AN1, IGF2BP1, GALNT9, RAB7B, SLC2A12, BPIFB9P, TENM4, MIR1-1HG, UCK1, PPP1R14C, SCN10A, GIPC3, SIGLEC10, MND1, HECTD2, OR4E2, DNHD1, OR7D4, SNX21, CEP97, OR6K6,
GSS, NLRP10, ASZ1, GCNA, STYX, NRSN1, PRSS22, SLC7A8, ARHGAP33, ANKRD29, NIPA1, LCE3D, SLC30A2, FNDC1, TRPM3, ANKK1, APOA5, ST3GAL3, USH1G, TSPYL6, INKA1, CDNF, ZFP3, LBX2, AFAP1L2,
MRGPRF, OR7G3, ZNF597, MCHR2, LARGE2, LAMA5, FRRS1L, B3GALNT2, SPRY3, OR1K1, TEDDM1, TOR1AIP2, LANCL3, REG4, ZNF398, HSPB2, CYP2A7P1, ISLR2, OR13C8, FGD5, PI16, GATA2, POFUT4, ANKRD33, GRIN3A,
GAL3ST3, SAMD1, TLCD4, BTNL9, ZC3H12B, PSKH2, GLDN, TTLL13, MAP6, LGR6, FAM20A, CFAP91, CCSAP, TPPP2, TMEM44, NR2F2, ZBTB26, MTFR2, NPFFR2, DNAJB3P, SMOC1, SLC25A53, PI4K2B, ZNF99, B4GALNT2,
SIGLEC12, LINC00527, PTGR2, ZBTB49, SRGAP3, C16orf46, KRTAP8-1, ERICH5, ABCA9, GOLGA3, SACK1F, KCNV2, TKTL2, CACNA1S, ZNF648, LINGO2, CDC42EP4, LACRT, SLC5A9, IQCN, LRRC8A, CRB3, BOLL, OR2B11, GOLGA8B,
FRMPD3, TLE2, GCSAM, ARL11, RTL3, FAM184A, ZBTB34, TTTY10, RFX6, NEURL2, WDR49, HUWE1, SPRN, RBP5, PGBD4, RDM1, TAMM41, NLGN1, TRANK1, ZNF566, UNC13A, ZSCAN20, PCMTD1, PRKN, DMRT3,
NRXN2, SLC7A3, STOML1, NHLRC1, EBF1, MUC17, VN1R10P, IRX2-DT, OR9A2, CSRP3, STARD4, HS3ST4, NLGN2, ADCY4, CFAP206, SLC35D3, TMCO2, CLRN3, KLHL32, CTSL, USP26, ZBTB7C-AS2, ABHD1, SENP8, TDRD9,
FOXK1, UBE2H, TPGS1, KCNA7, CATSPER1, NXPH3, OR5AU1, NUPR1, MRPL18, C1QTNF5, OR7D2, OR4B1, PHOSPHO1, RGS5, DUSP13B, CPNE9, FIGLA, RGS22, NFAM1, OR5B17, NKD2, RNF150, KRTAP3-1, USP30, FAM167B,
CRISPLD1, PRSS55, ZNF366, LRRC71, TRIM55, MYADML, YWHAG, JCAD, MUC15, MCEE, MT1X, ARL5B, PKD1L1, SLC26A7, OR8H2, TEX101, KHDC3L, VGLL2, BIRC8, LOC128136, SLX4IP, SHOC1, KCTD11, CABIN1, ACTA1,
DMRTC2, OR10AG1, HCN1, ABCA10, SDR9C7, NUTM1, ACBD6, ZNRF1, OR52J3, FCRL6, TTTY5, OR2D3, P4HA3, UACA, BRSK1, ZBTB2, GPC6, CPA1, RCAN1, FOXR2, ZNF483, PROK1, OR7E35P, CATSPERT, TAAR1,
HACL1, OR2T2, OR51F2, TMUB1, LRRIQ1, ZNF275, OR52N5, CHTF18, LIN37, MYOM3, C11orf52, RBFOX2, ZNF572, MACC1, C1QTNF7, MARVELD3, EDRF1, KATNAL2, ST6GALNAC3, OR5P3, FAM241B, TMC3, PHLDA3, SPATA4, RSPH9,
IFIT2, GABRG1, ARMC12, CACNA2D4, FOXH1, ZIM3, RSPRY1, FGFRL1, IYD, TIGIT, ERRFI1, OR1C1, CCAR2, SERAC1, JAKMIP3, CEACAM20, KIF24, LRRTM1, CARMIL1, GJA10, PIP4K2B, LRCH2, OOSP2, OR5M11, ZBTB16,
ZDHHC2, ROBO1, MYO1C, OR4C12, TTTY12, RTP3, ZFP41, CAMK2D, ZNF114, PYGO2, MBOAT2, TRPM6, DYNLRB2, EPG5, MAGED1, PCSK4, DYNC1H1, PCNX3, TMEM45B, SC5D, TSGA13, PTCD1, ERICH3, HEXIM2, ZBTB41,
GNG2, IL27, CPNE4, SLC23A1, SYT8, SLC35B4, DISP1, FBN3, RNF32-DT, MXD3, LHFPL1, TBCEL, SERINC2, RAD18, SPAG17, LCMT1, ZNF718, OR10K1, SEPSECS, ABCC12, OPALIN, HMX3, LONRF2, SLC26A10P, AWAT2,
PCDH19, ZNF283, LRRC75A, LYPD2, BPIFB2, ANKRD24, HDGFL3, CFAP92, ZC3H12C, TECTB, OR1L6, USP54, TECR, OR5V1, CTCFL, DRC10, ZNF479, TMEM121B, CCDC92, GASK1A, C20orf144, WDR36, BCAN, KCNK16, INGX,
CEP78, OR4D1, OR4M1, PYDC1, STRIP1, GJD4, FANCB, OR13C4, ASB11, SNX18, ZDHHC23, MRRF, MEX3B, RNF182, FGD4, OR7E5P, OR52K1, OR10V1, TRIM59, SYT3, MINDY3, A2M, NT5C1A, ANKRD39, ZKSCAN2,
LRRC38, OR2K2, HORMAD2, RNASE11, OR52N2, EID2B, CELA3B, B3GNT7, CNGB1, WNT9A, LCOR, GPR152, LOC284023, FBXO10, VWC2, NUDT19, HHIPL1, KDF1, TSLP, PRPF40B, ANO4, SPRED1, SH3TC2, RASL11A, OR51V1,
OR6S1, ARMH4, LINC00852, LRRC57, BEND7, ART5, WTIP, L3MBTL2, SPACA9, CDKL1, PRSS36, POC1A, FUZ, MARS2, LGALS13, GFM1, WNK3, PFN4, LOC342293, ASTL, AASDH, IQCF2, LRRC46, HELZ2, CFC1,
PCED1A, SKOR2, TEKT3, SLC10A7, OR51T1, DNAH7, SALL3, ORF1, ADGRV1, HINT3, SGSM1, HOXC11, DPPA2, RASSF6, PROKR2, MLLT6, OR5A2, JAZF1, MPP4, FAM234B, C6orf141, CLDN23, GPR83, SLC8A3, ZNF397,
ZPBP2, DHRS2, DSCAML1, HCAR1, ARHGAP12, LRATD2, GSTA4, SYPL2, TPD52L3, PCDH20, BCL6B, SPATA25, TAAR6, MDGA1, HDAC10, CYP4X1, PDE8B, ORC2, OR8D4, SRMS, SLC27A4, BLTP3A, POU6F2, OR4F6, NUP210P1,
RAB3IP, LOC283278, GPR139, C1orf74, POLR2C, POLE, SPATA46, NPCDR1, ARL9, LGMN, INTS2, GPR149, LNX2, RERG, TMEM101, ARX, BBS5, RBSN, FAM135B, KRTAP4-5, CSMD3, GNG8, TOX2, OR2M7, C1QTNF6,
CFAP126, TEKT1, FBXL3, C2CD4C, FGF21, IGF1R, MZT2B, DLG2, MDK, OR51G1, OR6W1P, GAL3ST2, SPACA3, KRT39, CNBD2, ITPRIPL1, DCAF8, CRYGS, A1BG, OR6M1, TXLNB, GJB7, ALK, EIF4E3, ANKS4B,
WDR20, ZNF501, CMSS1, SYT15, AK3, LCA5L, TTLL9, TBPL2, MCOLN2, TCEAL7, SYT10, TBATA, ADAM33, MRPL24, FANCE, PLA2G4D, BPIFB1, OR2C3, ADCY5, ASCL4, DUOX2, OR1L8, MGAT5B, CIMIP1, GOLT1A,
FAM81B, SLC51B, HAPLN3, RAX2, UTP15, OR5B12, RNASE7, PAPLN, LHFPL7, GPR61, CABCOCO1, OR8D2, LMBRD2, ZNF449, MIOX, SLMAP, MYO9A, TLCD1, RFTN2, CFAP61, ZNF416, FREM3, CRAMP1, PRDM4, OR10A6,
FAM222B, RHNO1, GRIPAP1, GLIS1, OR5K1, TMEM74, ANKRD23, HMGCLL1, CABP4, ZNF396, AFMID, TRIM35, USH2A, STRIP2, STON2, OR1J4, LHX9, OR10R2, FXYD2, ZNF496, MSLNL, KPRP, ADGRD2, STOML3, ZNF70,
CLEC4G, SPINK7, RLN3, GARIN3, VPS37A, LOC345051, LGI3, OR52B2, NFKBID, RAD9B, OR2A9P, SPSB4, NACC1, TPH2, SP6, APOBEC3C, FRMD6, OR2Z1, NCOA7, OR5B21, ERAS, ASB10, EVI5L, ZCCHC12, XKR7,
FAM167A, GNPDA2, DECR2, QTMAN, PM20D2, LAMA3, VSIG2, TSPAN18, SH3BP5L, SLC52A3, SLX9, IL17F, HRNR, HYCC1, OSR1, FGD6, OFCC1, C10orf90, MSS51, TCEAL9, STXBP5L, OR13C5, SYT14P1, MARCHF10, HYDIN,
NUP35, CIMAP2, TMEM270, BATF2, SNX30, IRAK2, MICAL2, KRTAP4-12, MYLK, HES6, OR4D10, WFDC5, TMEM86B, ECE2, GARIN4, DNAJB8, RPP30, TMOD4, ZNF284, PCED1B, SHF, OR10W1, PPARD, TPRG1, TMC4,
HECW2, ULK3, PDCL2, CEP126, RSPO4, GDPD1, CBX2, HDDC2, GLI4, DENND2C, KRTAP1-5, IL36B, NKPD1, LRRC58, P2RY8, LIN9, MAP3K19, ZBTB37, OR9H1, VWCE, ESYT3, MROH8, CNTD1, SP7, MRAP2,
CFAP43, JPH2, SHROOM1, SPMIP8, CENPB, OR6B3, ZNF543, CASP12, GPAM, SLC4A11, ZNF630, NRG3, USF3, VN1R4, DPYSL5, GGT7, DNAAF5, LRRC52, SUDS3, KCNQ5, TRIM65, AVPI1, TTTY6, OR4D2, DDI1,
ASAH2, ST6GALNAC1, OR11G2, B4GALT4, BMI1, TBX18, OR6Q1, MRGPRX3, FLJ13744, NKX6-2, PKIB, RFFL, KRT222, MED12L, IFT122, GZF1, APLN, SERPINA11, DEFB127, TPD52, LRRC37A5P, OR2I1, PPME1, ZNF497, ZNF420,
OR52D1, OR51A7, EPHA10, ROPN1L, HSPB1, OR1J2, APOL4, ZC3HC1, MRGPRE, FGFR3, DSEL, AKAP12, OR4F15, HORMAD1, TMEM61, ANK3, GIMAP8, MIR4453HG, PNPLA5, TNFRSF13C, DIRAS1, SLITRK1, IQCK, LHFPL3, PIP5K1A,
BPIFA2, TRPM8, DEUP1, OR6C70, ARSI, ATP8A2, GOLGA7B, PLEKHN1, VWA2, CCDC39, HHAT, FCRL3, KIAA0825, TMEM86A, NBL1, PPIL4, LTBP1, CNGB3, DNAJB13, CELA1, SYTL5, CIC, FCRL5, CAPSL, VANGL2,
RNF217, PDILT, PRM3, SLC25A47, VIT, NIBAN3, C7orf33, IGFL2, SZRD1, GLIS2, ZNF683, MUC12, ZNRF4, SOX30, ADAD1, DMRT2, FAM234A, CHRM4, MCPH1, GLRX3, NUDT17, OR1Q1, QRICH2, CLVS2, FBXL16,
SLC41A1, TINAG, ZNF486, USP44, CDCA3, ZNF442, KRT82, CIP2A, GALNT17, SLCO2A1, PLEKHG3, ZNF582, C20orf181, MGC16142, SPZ1, ZNF182, PARD6G, PIPOX, KRTAP3-3, ADAMTSL1, SIPA1L2, OR13G1, SYNE3, LRRC4, SOX6,
GDA, LINC00479, CNGA2, OR10G2, RNF175, KLHL10, OTUD6A, THRSP, UNC5A, OSBP, SLC36A3, ZNF517, HOMEZ, KCNK9, MDH1B, FRMD3, LGALS3BP, PARS2, ZNF684, OR10A4, LNPK, PDE12, SGTB, ESYT2, GJB2,
DLL4, BSDC1, MS4A14, RHOXF1, OR2T1, HSPB9, FOXP2, SLC13A3, GPR141, ZNF19, PTGDS, OR13D1, C3orf62, FBXL21P, CHTF8, ARHGAP5-AS1, OR10S1, PPP1R14A, STX1B, CACHD1, PLAAT2, ABRA, ZNF490, SP5, RASD1,
OR2M4, FBLIM1, USP11, MOV10L1, WDR87, RP1, COX11, B3GNT6, TM6SF2, CPXM2, MORF4L2, SKOR1, ABCC11, MORN5, LIPH, SAR1B, KRTAP4-11, TUBB, NLN, MYLK2, CARD18, E2F7, COPRS, COX4I2, ABCC13,
SLC26A11, PXDNL, AIFM3, FXR2, AMIGO1, SPTBN5, OR5H2, OR6F1, ZNF503-AS2, PANX3, GNA11, DHX33, ZIC5, DNAH5, TENT5B, SELENOP, OR2H1, DUSP29, ZNF319, PCDH15, KLHDC8B, LTA, ATAT1, VWF, RASGEF1C,
STARD10, KCNG3, RNF180, CFAP418, CEP57L1, FAM199X, RHBDD1, RHBDL3, ZNF419, MAGEE1, TMEM14A, CDH13, OR1L3, TMEM266, PNMA1, TET1, GPR119, ISM2, OR8K5, ZNF596, ARHGAP40, AFG1L, KCTD19, FBXO27, THAP2,
DGAT2L6, TGDS, OR10A7, CUZD1, VMAC, FAM181A, HOXC12, TMEM87B, SSC4D, OR10G3, CIB2, ZNF610, LINC00208, OR56B4, OR6X1, SPATA13, COL18A1, NOSTRIN, DRG2, GPR174, ZNF358, DZIP1L, HS3ST5, TRIM43, OR8B8,
OR5P2, MIEF2, SH3RF1, RAB37, R3HCC1, OTOF, CSTL1, MYO7B, TRIM69, SRARP, NDUFAF5, SNAI3, NAGS, C1QL3, AKT3, METAP1D, APOC1, STN1, TRIM71, SLC25A4, DYNAP, TCF12, LOC100131510, MFSD11, DZANK1,
NLRP6, ACOT12, C8A, FEM1C, PROM2, SLC9A1, SPIRE2, TAB3, OR8G2P, DOCK3, TDP1, PRSS33, TATDN3, CEACAM16, CAPN14, ZNF383, DNAJC14, MAFA, JAKMIP1, ERVFRD-1, ASB5, TTC29, DUSP15, IGSF22, ZSWIM2,
LRRC73, UNC45B, OR5T2, ERMN, PKD1L2, TSLIG3B, SLC27A1, KCNS2, KLHDC7A, DDB1, GPR151, GOLGA8A, OR4K14, ZNF662, DISP3, SEMA6A, OR5A1, STOX2, SFRP2, MIDEAS, ACAD11, TAS1R1, PNPLA7, KCNIP4, ITLN1,
VN2R1P, CACNG6, DPP10, TBC1D22B, CADM1, KBTBD8, SRPX, OR2D2, ATRNL1, ZMYND15, ZNF382, C3orf22, SULT4A1, GBGT1, SERPINH1, KANK4, OR2T4, TAS2R41, LRRC4C, LDLRAD3, CIB4, YWHAQ, ITGAD, TTC6, SAA3P,
USHBP1, ZFP42, LCN10, TSSK4, LHFPL6, MEST, OR51L1, CDYL2, RNF183, CMTM2, ERP27, ZFYVE27, KCTD7, PDIK1L, CCDC180, TRIM42, ROBO2, ZPR1P1, SNW1, SCN7A, ENAM, CD19, ATXN7L2, KIF7, SERP2,
NUFIP2, TERB2, FBXL9P, APOD, VN1R2, GARIN1B, SLC6A18, ABTB2, SCN1B, KRTDAP, NFE2L1, SLC7A14, CBLN4, TNRC6C, CTTNBP2, HELB, FREM1, KLHL40, OXGR1, EPAS1, AZGP1, WDR72, COMMD2, KRABD5, TSSK3,
FBXL22, TINCR, GSDMA, NLRP14, WFIKKN2, PADI6, RPRD1B, CABS1, RNASE10, ZBTB12, RTP1, HSPB6, CST9L, PRSS48, SRRD, TCTN1, OR1J1, RHD, LOC339352, SPRR1A, SULF2, RNF148, RGS8, BTBD7, OR11L1,
PROKR1, LRRC3, SYNPR, ATP6V0D2, C9orf152, RNLS, MUTYH, SRM, FTHL17, IRGQ, MAP4, KRT73, XG, PAPPA2, UNC5D, OR5AP2, ZNF454, LRRK1, MMP21, ZNF660, LRRC43, GHR, FANCD2OS, MAP2K5, ZNF555,
SASS6, SCRN2, KIAA1549, LOC339803, ZNF577, TMEM102, CRYZL1, RPL7L1, TDH, DNAH10, ZSWIM3, FREM2, KRTAP4-4, ZNF17, CILP2, ANKRD10, LINC01554, RASGEF1A, TTLL2, FAM217A, MAF, LRRC36, PTAR1, TMEM207, GPX4,
OR2T6, CLIP3, SPR, IQCF1, OR5AK2, TENM2, OSCP1, PWWP3B, CDK15, PLEKHG4, ZNF493, GSC, PRPSAP1, ACTRT2, HOXD8, ICA1L, LURAP1, HMX1, RFLNA, OR14J1, SMYD4, LSM14B, TRAF4, ELAC1, STYXL2,
TMEM63C, ATOH7, PKHD1, OR4N3P, PEAR1, DNAJA3, PRR34, C9orf43, TTC5, BRWD3, STYXL1, SLAMF9, GRB10, ZNF707, PGAP2, OR13C9, ZNF445, ZNF530, DEPDC4, TDRD6, SYT16, STK31, CERKL, TMPRSS9, CRY2,
MYH15, OR6C4, ZCCHC13, OR5J2, SVEP1, MMD2, TTBK1, GLI2, SFRP5, CAGE1, ZNF780B, TMC1, FCHO2, DMRTA2, ADAMTS17, TCEAL6, ZNF488, PCDHB12, CAMKV, LHFPL5, KRTAP17-1, LCTL, CAPZA3, FAM117B, TGM6,
SYNPO2, BNIPL, ZNF628, DUS3L, APOL1, TAAR8, SSR4P1, CMTM1, GJE1, ZNF618, ASMTL, ZNF333, PLAAT5, SERPINB10, GRID1, RPGRIP1, TPCN2, DNAL1, CARMIL2, IL20RB, PIGR, ZNF461, SLC9A9, CNTNAP2, TOPORS,
PRICKLE1, H1-8, RXFP2, HCN3, FAM53A, TMEM181, C1QL2, ANKFN1, NWD2, VPS72, METTL6, L3MBTL4, ERV3-1, LCA5, SPATA31H1, TEX10, FBXL13, DORIP1, CER1, NR2F1, OR7E37P, BCO2, ZFP64, TMC2, ADGRE4P,
H2AC25, NECTIN4, NMNAT1, NECAB3, OR8B4, MBOAT1, TCTN2, COA8, RHOBTB3, CACNA1E, TEK, SPACA4, PGBD3, KCNC2, ALPK3, OR2B3, WHAMM, OR14C36, RNF113B, TGFB1I1, KLHDC7B, DCAF12L1, ZNF556, CACNG8, CATSPER3,
CALR3, LOC392439, C12orf56, DNAJB4, SCRT2, OR8S1, ALPK2, TSPYL3, ARHGEF28, NSMCE2, ASAP3, PCGF2, PRAMEF12, TMEM81, RXFP4, CNPY2, NES, ACMSD, ARMC7, FAM47A, C1QC, SPRR2C, PRDM6, POLR3B, ABHD11,
PPP1R1B, NIN, OR9A4, TTLL1, GPR78, CNTN3, FAM3C, OR7A10, ASB15, FTMT, TSSK6, DKFZP434F142, NRG4, DCANP1, DGKH, AFF3, MYORG, CDH26, MRGPRX4, LOXL3, CTSF, IFIT1B, ZNF491, CD164L2, SH3PXD2B,
STEAP2, FANCM, RPRD2, FMOD, TMC7, ATP1A4, UGGT2, OR56A3, SOX5, ZFPM1, ZNF341, LLPH, ARL3, MYOCD, RGS3, SYT9, UBAC2, NRSN2, SHC4, RAPH1, A2ML1, MAB21L4, MEGF10, SUGCT, DDX59,
ASXL3, BEST4, GPR153, CCDC171, CAPNS2, GTF3C4, IGFBP5, RAB19, BET1L, TMTC2, STRADB, TMEM156, DENND2A, CFAP251, PPP1R3C, HPS6, FBXO36, MYSM1, SNX19, TTTY7, ECEL1P2, FSIP1, GNPNAT1, XKR3, VSIG1,
ZNF568, DDX55, OR51E1, BCL2L1, SLC4A9, MISP, TCF7L1, KRT71, TMEM89, ZNF260, TRG, LEFTY2, DMTN, COL22A1, DYNC2LI1, PROCR, SCN4B, ARMC3, CBX7, BTNL8, THAP6, TIGD3, PTPRN, OR51G2, STXBP5,
FAT3, KANK2, RASGEF1B, ZNF552, RNF169, ADAM32, PRCC, AMZ1, PRRX2, CFAP47, NOM1, IPO11, NXPH2, ARHGAP5, LINC00260, TBKBP1, WDFY4, ARTN, NUP210L, CREB3L1, FIBCD1, CCNYL2, SPEF1, OR2T11, SCRN3,
ADGRG7, OTP, FAM222A, ERN2, RAD51B, UBASH3B, LOC151174, UBE2F, SLC36A4, TMPRSS11A, PP2D1, SUV39H1, TMTC3, FCRL4, SPANXC, ADGRF5, CCDC121, USP37, SRCIN1, TEDC1, RASEF, RGR, C14orf39, TEX14, ZNF541,
NPM2, ANKRD30A, ARHGAP35, CLPTM1L, ATP13A5, SLC27A2, TEKT4, TTLL6, LMX1A, CYP2A13, FAM3B, CAAP1, SPOCD1, HIVEP1, RHPN1, NF1, MON2, ALG10, DNAH3, NPNT, TCP11L2, LY6D, NT5C1B, PEX3, ZNF84,
SDK2, ADH1C, SLAIN2, ZSWIM4, PLTP, LUZP2, FMNL3, EMILIN2, HMCN2, SCARF2, CHRDL1, WWC2, HTR6, CDR2L, PRTG, CCDC178, DNAH2, PLA2G5, CYP51A1, ATP11C, ZNF862, SPINK4, FBXL19, CCHCR1, WFDC12,
CPAP, ADGRD1, PAK3, PRKRA, RPL23AP7, KLHL14, COL26A1, SLC35E4, NDFIP2, GRB7, SPATA22, GPR155, SNRNP40, CC2D1B, OR51I2, ZSCAN1, KRTAP7-1, ERF, MYO3B, CWF19L2, B3GNT1, CSRP2, RNASE8, UBTF, HEATR5A,
SCP2D1, ANKRD19P, THAP5, SORCS2, MAOA, COL4A1, PIWIL3, RAB3C, PLPP3, CCDC125, ZNF623, SYT4, APBA2, DSTYK, SYNPO, MRPS11, RSPO2, PLEKHG6, KCNK7, SLC36A2, SH2D3C, HELLS, ZSWIM1, GRWD1, INKA2,
MESP2, KIF6, RRAGA, PPAN, NFATC2, CDC42BPG, NKD1, GATA5, TMEM59L, OR2G3, SRGAP1, SKA3, ADGRA1, FRMPD2, ALDH1L2, SLC6A8, SMPD1, TXLNGY, CPEB1, MISO1, HIPK4, ANKDD1A, FKBP9, TCIM, HTRA4,
HNRNPUL2, CLSTN3, CEP95, GNG4, AFF4, LMNA, PLXNA4, SPTY2D1, ZNF678, DPP6, MCF2, INSIG1, DLGAP3, TP53INP2, SERPINB11, TRBC1, EI24, TIGD1, SESN2, C19orf12, ZNF701, GRHL3, OR51S1, RBM20, DEPP1,
WNT10B, MAML2, DALRD3, CSTF2, C1orf122, EML5, JPH1, RALGAPA1, UNC80, RCN1, ZNF697, UBAP2, DUSP19, LRFN1, ANKS1B, SYT12, AOPEP, PRKCQ, NOPCHAP1, H1-0, GRIP2, SPRY1, COL5A1, OXTR, FLVCR1,
ZNF619, NPPA, NAPB, CHRNB2, TEF, ELMOD3, DST, NR4A1, SHANK2, CDCA2, CLDN4, IPPK, TUSC2, LIPI, TNFRSF10A, BTBD6, RBP2, ACE, MMP16, MAPKBP1, IFT38, OTOG, FCAMR, ARL4D, RIMS4,
PTPRQ, TIMP3, IFT88, URI1, DCTN5, TSPYL2, H2BC10
